SLC5A6 (Homo sapiens): relations recorded in curated interaction databases

SLC5A6 interacts with ABHD17B (BioGRID) [PMID 33961781]; APOB (BioGRID) [PMID 33961781]; ARV1 (BioGRID) [PMID 33961781]; ATL3 (BioGRID) [PMID 33961781]; BSND (BioGRID) [PMID 33961781]; C2CD5 (BioGRID) [PMID 33961781]; CANX (BioGRID) [PMID 35271311]; CAV1 (BioGRID) [PMID 33961781]; CD81 (IntAct) [PMID 32900848]; CFTR (IntAct) [PMID 36012204]; CHPT1 (BioGRID) [PMID 33961781]; CHRM5 (IntAct/BioGRID) [PMID 28298427]; CMTM8 (BioGRID) [PMID 33961781]; DNAJC19 (BioGRID) [PMID 33961781]; ELOVL4 (BioGRID) [PMID 33961781]; ERBIN (BioGRID) [PMID 15123239]; ESR1 (IntAct/BioGRID) [PMID 31527615]; ESR2 (BioGRID) [PMID 29509190]; FADS1 (BioGRID) [PMID 33961781]; FIBP (BioGRID) [PMID 33961781]; FITM2 (BioGRID) [PMID 33961781]; FPR2 (BioGRID) [PMID 33961781]; G6PC3 (BioGRID) [PMID 33961781]; GALNT6 (IntAct/BioGRID) [PMID 21988832]; GK (BioGRID) [PMID 33961781].
SLC5A6 interacts with GPR12 (BioGRID) [PMID 33961781]; HLA-B (BioGRID) [PMID 33961781]; LGALS3 (BioGRID) [PMID 33961781]; LGALS9 (BioGRID) [PMID 31995728, 33961781]; LPCAT3 (BioGRID) [PMID 33961781]; LRRC25 (BioGRID) [PMID 33961781]; MAX (BIND) [PMID 12808131]; MBLAC2 (BioGRID) [PMID 33961781]; MCL1 (BioGRID) [PMID 33961781]; MFSD12 (BioGRID) [PMID 33961781]; MTFP1 (BioGRID) [PMID 33961781]; MTX1 (BioGRID) [PMID 33961781]; MTX3 (BioGRID) [PMID 33961781]; MUL1 (BioGRID) [PMID 33961781]; MYC (BIND) [PMID 12808131]; MZT2B (BioGRID) [PMID 33961781]; ORMDL1 (BioGRID) [PMID 33961781]; ORMDL2 (BioGRID) [PMID 33961781]; ORMDL3 (BioGRID) [PMID 33961781]; P2RY8 (BioGRID) [PMID 33961781]; PDXDC1 (BioGRID) [PMID 33961781]; PDZD11 (IntAct) [PMID 21183659]; PDZK1 (BioGRID) [PMID 28514442, 33961781]; PDZK1P1 (IntAct) [PMID 28514442]; PXMP2 (BioGRID) [PMID 33961781].
SLC5A6 interacts with RIGI (BioGRID) [PMID 32513696]; RNASEL (BioGRID) [PMID 33961781]; RNF4 (BioGRID) [PMID 29180619]; RSPRY1 (BioGRID) [PMID 33961781]; SELENOT (BioGRID) [PMID 33961781]; SFXN5 (BioGRID) [PMID 33961781]; SLC22A4 (BioGRID) [PMID 33961781]; SLC25A17 (BioGRID) [PMID 33961781]; SLC25A46 (BioGRID) [PMID 33961781]; SLC31A1 (BioGRID) [PMID 33961781]; SLC35G2 (BioGRID) [PMID 33961781]; SLC5A3 (BioGRID) [PMID 33961781]; SPPL3 (BioGRID) [PMID 33961781]; TAF1 (BIND) [PMID 12808131]; TGOLN2 (BioGRID) [PMID 35696571]; TMEM17 (IntAct/BioGRID) [PMID 26638075]; TMEM38B (BioGRID) [PMID 33961781]; TMEM41B (BioGRID) [PMID 30352685]; TMUB2 (BioGRID) [PMID 33961781]; TP53 (BioGRID) [PMID 32807901]; TRIM25 (BioGRID) [PMID 29117863]; TUBGCP4 (BioGRID) [PMID 33961781]; TVP23C (BioGRID) [PMID 33961781]; UBC (BioGRID) [PMID 28190767]; YIPF3 (BioGRID) [PMID 33961781].
SLC5A6 interacts with ZRANB1 (BioGRID) [PMID 35944360].